GO term: proton motive force-driven mitochondrial ATP synthesis
Species: Caenorhabditis elegans
Database: Gene Ontology annotations
Description: The chemical reactions and pathways resulting in the formation of ATP driven by transport of protons across a mitochondrial membrane to generate an electrochemical gradient (proton-motive force).
Identifier: GO:0042776
Parent terms: is a proton motive force-driven ATP synthesis; part of oxidative phosphorylation
Aspect: biological process
Evidence codes: IBA biological aspect of ancestor; IMP mutant phenotype

Genes annotated directly (3):
- atp-3 (Oligomycin sensitivity conferral protein): involved in, IMP PMID:18384668; IBA
- cox-5B (COX5B-domain-containing protein): involved in, IMP PMID:18384668
- cyc-1 (Cytochrome c domain-containing protein): involved in, IMP PMID:18384668

Genes annotated directly: involved in, IBA (6):
- asg-1 (putative ATP synthase subunit g 1, mitochondrial)
- asg-2 (putative ATP synthase subunit g 2, mitochondrial)
- atp-2 (ATP synthase subunit beta, mitochondrial)
- hpo-18 (ATP synthase subunit epsilon, mitochondrial)
- R04F11.2 (ATP synthase F(0) complex subunit e, mitochondrial)
- R53.4 (Putative ATP synthase subunit f, mitochondrial)
